acetyl-CoA carboxylase activity
Dictyostelium discoideum, Gene Ontology annotations

Catalysis of the reaction: ATP + acetyl-CoA + HCO3- = ADP + phosphate + malonyl-CoA.

Identifier: GO:0003989
Parent terms: is a CoA carboxylase activity
Aspect: molecular function
Evidence codes: IBA biological aspect of ancestor; IEA electronic annotation

Genes annotated directly (1):
- accA (acetyl-CoA carboxylase): enables, IEA; IBA
